negative regulation of reactive oxygen species metabolic process
Drosophila melanogaster, Gene Ontology annotations

Any process that stops, prevents or reduces the frequency, rate or extent of reactive oxygen species metabolic process.

Identifier: GO:2000378
Synonyms: negative regulation of reactive oxygen species metabolism; negative regulation of ROS metabolic process
Parent terms: is a negative regulation of metabolic process; is a regulation of reactive oxygen species metabolic process
Regulates: negatively regulates reactive oxygen species metabolic process
Child terms with annotated genes: negative regulation of reactive oxygen species biosynthetic process (3); negative regulation of removal of superoxide radicals (1)
Aspect: biological process
Evidence codes: IMP mutant phenotype

Genes annotated directly (3):
- Arms (Ankyrin repeat-rich membrane spanning): acts upstream of, IMP PMID:36798436
- cnc (cap-n-collar): involved in, IMP (happens during spermatocyte division) PMID:33193998
- Sps1 (Selenophosphate synthetase 1): involved in, IMP PMID:19755423

Further genes annotated to more specific terms (4):
Vdup1, grnd, egr, Tace
